microRNA set: CLDN7
Species: Homo sapiens
Database: miEAA, miRTarBase mature

microRNAs (11):
- hsa-miR-3929
- hsa-miR-4478
- hsa-miR-335-5p
- hsa-miR-140-3p
- hsa-miR-3620-3p
- hsa-miR-3670
- hsa-miR-4438
- hsa-miR-6752-3p
- hsa-miR-6854-5p
- hsa-miR-484
- hsa-miR-4663
